# GMS-10

Organism: Homo sapiens
Source: Harmonizome dataset COSMIC Cell Line Gene Mutation Profiles
Set type: cell line
Association: gene-cell line associations by mutation of gene in cell line
Measurement: gene mutation by data aggregation

disease: glioblastoma (Cell Line Ontology, CLO_0003547)

Genes (259):
ABCC10, ABCD4, ACACA, ADAM22, ADAMTSL2, AGPAT4, AHCYL1, AKAP12, AKR1B10, AMOT, ANKAR, ANKEF1, AOAH, AOC3, ASAP2, ASCC2, ASPH, ATP1A4, ATP7A, ATP8A2, ATR, ATRN, BBS9, BDNF, BRICD5,
C2CD3, C4A, C4B, CACHD1, CACNA1C, CAMK2B, CARMIL3, CARS1, CASZ1, CCDC175, CCR4, CD163L1, CD19, CD1C, CDH24, CHRNA4, CHST11, CNTNAP4, COL4A4, COL6A3, CRMP1, CRX, CYP1A1, CYP4A11, DCDC2,
DDC, DDX12P, DELE1, DHX37, DLGAP5, DMRT2, DPEP3, ECT2L, EIF2AK1, EIF4G1, ELFN1, EML2, ENTREP3, EPN1, EPPK1, ERP44, FAM171B, FBLN7, FER1L6, FHOD1, FLG, FOXM1, FRMD5, FSD2, GABRB1,
GABRG1, GBP6, GDPD5, GIGYF2, GIT2, GOLGA8J, GPR132, GPR141, GPR153, GPR84, GRAMD1B, GSE1, GTF2IRD1, GYG2P1, H4C5, HAUS4, HELZ, HHATL, HIVEP3, HLA-C, HMCN1, HOXA2, HSPG2, IFNE, IFT56,
ITPR3, KIAA1549, KIAA1671, KLHL14, KLHL22, KMT2A, KMT2C, KPNA1, LAMA1, LARGE2, LEMD3, LHX6, LMTK2, LOXHD1, LPCAT4, LPIN2, LRCH3, LYZL2, MAGEC3, MASP2, MCC, MED12, MERTK, METTL6, MGA,
MICA, MKLN1, MLH1, MMD2, MPRIP, MTF2, MUC21, MUC4, MYL1, MYO10, NANS, NBAS, NBPF10, NEUROG3, NPBWR2, NPC1, NPEPL1, NPSR1, NR5A2, NWD2, OR10H3, OR13C2, OR1L6, OR2L2, OR2V1,
OR4A16, OR4M2, ORC2, OSBP2, OSR1, OVCH1, OVOL2, OXCT1, PANX2, PCDHB11, PCDHB15, PCSK5, PHACTR2, PHF10, PIGR, PIK3CB, PITRM1, PLEKHG4, PMS1, PNISR, POTEJ, POU2F1, PSAT1, PSD2, PTEN,
PTGER2, PTPRT, PXDN, PXN, QTMAN, RAD50, RALGAPB, RAPH1, RB1, RC3H1, REPS2, RFPL1, RGS7BP, RIMBP2, RIPK4, RNF13, SCAND3, SCN2A, SCN4A, SCN7A, SERF2, SERPINA9, SETDB1, SFT2D1, SGF29,
SIRT2, SLC12A5, SLC16A14, SLC19A2, SLC25A17, SLC4A3, SLC6A11, SLC6A9, SLC7A7, SPINT1, SRD5A3, SRRD, STK17B, STRC, SYT16, SYT6, SYTL3, TANC2, TBCEL, TCIRG1, TFG, TGIF2, THOC7, TMEM42, TMEM92,
TNIK, TNR, TNRC18, TNRC6B, TNXB, TP53, TP73, TRAF3IP2, TRIB1, TRIM14, TRIM42, TRPC7, TRPM4, TSSK6, TTC6, TUBB1, UBE2S, UBR2, UBR5, UNC13D, USO1, XPOT, ZBTB5, ZFP1, ZIC4,
ZNF432, ZNF587, ZNF587B, ZNF654, ZNF705G, ZNF76, ZNF80, ZNF800, ZNF841
